Organism: Homo sapiens
Source: miEAA, NPInter mature

microRNAs (5):
- hsa-miR-1306-3p
- hsa-miR-130a-3p
- hsa-miR-23a-3p
- hsa-miR-23b-3p
- hsa-miR-570-3p

microRNA set: OLFM3
